Gene list: CBC52 (NAT13)
Species: Homo sapiens
Database: Harmonizome dataset NURSA Protein Complexes
Set type: protein complex
Association: protein-protein complex associations by identification of protein in complex recovered using IP-MS
Measurement: protein complex by immuno-precipitation followed by mass spectrometry

Genes (219):
AGGF1, AHNAK, AHNAK2, ALMS1, ALYREF, AQR, ARAP3, ARHGEF2, ARID4A, ARID4B, ATM, BBX, BRD7, BRMS1, C4B, CARMIL3, CCAR2, CCNT1, CDC16, CDC5L, CEP170, CEP76, CIZ1, COIL, COLGALT1,
CSNK2A2, CUL2, DDX17, DDX23, DDX3X, DDX3Y, DDX46, DDX47, DDX5, DEAF1, DHX15, DHX8, DHX9, DNTTIP1, DSP, EFCAB7, EFTUD2, EIF2S1, EIF5B, ELOA, ENOSF1, ERCC3, FBXO28, FIP1L1, FKBP15,
FUS, GALNT10, GEMIN4, GEMIN5, GRID1, GTF2I, GTF3C4, GTSE1, HDAC1, HDAC2, HEATR1, HELLS, HNRNPA1, HNRNPA2B1, HNRNPA3, HNRNPM, HNRNPR, HNRNPU, HNRNPUL1, HSP90AB1, HSPA1B, HSPA1L, HSPA2, HSPA5, HSPA6,
HSPA8, HSPA9, INTS1, INTS2, INTS3, INTS4, INTS5, INTS7, IQCE, IQGAP1, IRGM, ITSN2, KCTD1, KHDRBS1, KIF23, KIF9, LAS1L, LIG3, LIN54, LOC284009, LRRN1, MAP4, MATR3, MDC1, MED12,
MEPCE, MIDEAS, MKI67, MVP, NAT10, NAV2, NFATC2IP, NOL9, NOLC1, NONO, NOP56, NPM1, NUMA1, NUP153, ORC1, PARP1, PARP4, PAX2, PBRM1, PCM1, PIAS1, PLEKHA7, PLOD1, PLOD2, PLOD3,
PNN, PNO1, POLD1, POLR1A, POLR1B, POLR1G, POLR2A, PPFIBP2, PRC1, PRKDC, PRPF3, PRPF40A, PRPF6, PRPF8, PSPC1, RACGAP1, RAD18, RAD50, RAVER1, RBM14, RBM25, RBM39, RFC1, RFC3, RFC4,
RIF1, RUVBL1, RXRB, SACS, SAP130, SART1, SENP3, SF3B1, SF3B2, SF3B3, SFPQ, SIN3A, SIN3B, SLTM, SMARCA4, SMARCC2, SNRNP35, SNRPN, SP1, SPAG1, SRRT, SSBP4, SSRP1, STARD8, SUPT16H,
SUPT20H, SYNCRIP, TAF10, TAF6, TARDBP, TBL3, TCF19, TCOF1, TJP1, TMEM191B, TOP1, TOP2A, TOP2B, TOPBP1, TOX4, TRERF1, TRIM21, TRIM28, TRIM29, TRIM33, TUBA3E, TUBB, TUBB2A, TUBB3, TUBB4B,
TUBB6, U2AF2, UBAP2L, UBTF, UGDH, USP16, WDHD1, WDR3, WDR82, WEE1, WIZ, XRCC5, XRCC6, YWHAG, YWHAZ, ZBTB33, ZC3H4, ZNF326, ZNF626
